autosomal recessive nonsyndromic deafness 88
Xenopus laevis, Alliance of Genome Resources disease annotations

An autosomal recessive nonsyndromic deafness that has material basis in mutation in the ELMOD3 gene on chromosome 2p11.

Identifier: DOID:0110533
Synonyms: autosomal recessive deafness 88; AUTOSOMAL RECESSIVE NONSYNDROMIC HEARING LOSS 88; DFNB88
Parent terms: is a autosomal recessive nonsyndromic deafness
Evidence codes: IEA electronic annotation

Associated genes (1):
- elmod3.S (ELMO/CED-12 domain containing 3 S homeolog): implicated via orthology, IEA based on ELMOD3 (Hsa)
